# PERFOSFAMIDE

Organism: Homo sapiens
Source: DGIdb

Targets (6):
- CSF2 (colony stimulating factor 2): NCI
- DHFR (dihydrofolate reductase): NCI
- GSTP1 (glutathione S-transferase pi 1): NCI
- IL2 (interleukin 2): NCI
- MMP2 (matrix metallopeptidase 2): NCI
- TGM2 (transglutaminase 2): NCI
